Organism: Rattus norvegicus
Source: Gene Ontology annotations
Aspect: biological process
Evidence codes: IEA electronic annotation

Genes annotated directly (2):
- Malt1 (MALT1 paracaspase): involved in, IEA
- Tnf (tumor necrosis factor): involved in, IEA

Further genes annotated to more specific terms (278):
Il33, RT1-M2, Dhx36, Stap1, RT1-A2, Mbl2, Tap2, Dennd1b, Pla2g3, Usp17l8, Fbxo38, Crhr1, Cd55, Anxa1, Xbp1, RT1-M1-5, Exosc6, Colec10, Stxbp2, Il4r, Ccr2, Cd37, Tnfrsf4, Lag3, F2rl1,
Rara, Rps19, Il5, Cd36, Gata3, Hspa1b, C3, Sectm1a, RT1-M6-2, Klhl22, H60al, B2m, Lypd10l1, Map3k7, Inava, ENSRNOG00000070986, Klrc2, Fcnb, Raet1l, Galnt2, Scimp, Vav1, Itgb2, Ddx21, Klrk1,
Fcer2, Shld1, Cd28, Prkcz, Rig1, Cfhr1, Rsad2, Cd1d1, Fcer1g, Nmu, Fcgr2a, Cd46, Vamp7, Nlrp3, Stat5a, Vamp8, Il18, Gimap5, RT1-CE5, Sphk2, RT1-CE16, Cd160, Crtam, Gata1, Cd226,
Il12b, Mif, Colec11, Socs5, Klre1, Tlr4, Il13, Ptafr, Usp17la2, Masp1, Nod2, Il17f, Hspa8, Adora2b, Ncr3, Ccl2, Sema7a, Snx4, Irf5, Spon2, Cd86, Ddrgk1, Sirt1, Clec7a, Myo18a,
Ankrd17, Shld3, Rasgrp4, Tp53bp1, Cd24, H2-m10.6l, Rif1, Il12a, LOC120098769, Klrd1, Foxp1, Cfp, C10h17orf99, Igh-6, Klri1, RT1-DMb, Il13ra1, Pla2g5, RT1-A1, Igg-2a, Cd74, Phb2, Arid5a, Ffar2, Raet1d,
Gata2, Azgp1, Pvr, Ifng, Il10, Dnajb9, Il2, Hk1, Cd81, Fcgr1a, Kmt5c, Zp3, Lgals5, Il4, Ddx60, Sh2d1b2, Sash3, Shld2, Prkaa1, Pgc, LOC134481532, Ap1g1, Ffar3, Nr4a3, Kit,
Adora3, Stat6, Pik3c3, Spi1, Btk, Nsd2, Ywhag, Cd7, Slamf1, Cd36l1, Slamf6, Clnk, Pagr1, Lbp, Il1r1, Paxip1, Syk, Ddx1, Ly49s3, Cd177, Fgr, Clcf1, Il18rap, Ccl19, Tfrc,
Tyrobp, Gpi, Stxbp1, Tnfrsf14, Mr1, Fadd, Defb43, Bid, Wnt5a, Ptprc, Phb1, Masp2, P2rx7, Usp17lh, Tlr2, Tnfsf13, Rasgrp1, Nfkbiz, RT1-Da, Cadm1, Klk1c10, Plcg2, Pms2, Lacc1, Traf2,
Nectin2, Klrh1, Ms4a2, Mad2l2, Kmt5b, Nfkbid, Brd4, Htr2a, Raet1ll1, Hlx, Foxp3, Atad5, Sell, Fzd5, Stat5b, Itgam, Mlh1, Nmur1, Laptm5, Pld2, Tbx21, Il1b, RT1-M3-1, Ticam1, Rtn4,
Slc22a13, LOC120093164, Tlr9, Il21, Mavs, RT1-Db1, Dpp4, Il23a, RT1-A, Sh2d1a, Trim6, Dhx58, Lta, Opa1, Hmces, Klrc1, Tac1, Trem2, Hspd1, Cyrib, Tgfb1, Cd40, Xcl1, Ptpn22, Usp17la,
LOC134486712, Stx4, Traf6, Tek, Brd2, Ep300, Ripk2, Stx7, C6, Tnfsf4, Lamp1, Mzb1, Klri2, Exosc3, Fcer1a, Ephb2, Pck1, Zbtb1, Msh2, Hspa1a, Il6, Rbp4, Gab2, Il17a, Mir326,
Il18r1, Sectm1b, Hpx

GO term: positive regulation of immune effector process
Any process that activates or increases the frequency, rate, or extent of an immune effector process.
Identifier: GO:0002699
Synonyms: up regulation of immune effector process; up-regulation of immune effector process; upregulation of immune effector process
Parent terms: is a positive regulation of immune system process; is a regulation of immune effector process
Regulates: positively regulates immune effector process
Child terms with annotated genes: positive regulation of production of molecular mediator of immune response (136); positive regulation of leukocyte mediated immunity (172); positive regulation of mast cell activation involved in immune response (1); positive regulation of leukocyte degranulation (36); positive regulation of memory T cell differentiation (6); positive regulation of T-helper 1 cell differentiation (5); positive regulation of T-helper 2 cell differentiation (7); positive regulation of complement activation (8); positive regulation of respiratory burst involved in inflammatory response (2); positive regulation of immune complex clearance by monocytes and macrophages (3); positive regulation of plasma cell differentiation (4); positive regulation of MDA-5 signaling pathway (7); positive regulation of opsonization (9); positive regulation of T-helper 17 cell differentiation (10); positive regulation of T cell activation via T cell receptor contact with antigen bound to MHC molecule on antigen presenting cell (3)
